Organism: Danio rerio
Source: Gene Ontology annotations
Aspect: biological process
Evidence codes: IDA direct assay; IMP mutant phenotype

Genes annotated directly (2):
- raraa: involved in, IDA PMID:18929555
- nr2f5 (nuclear receptor subfamily 2, group F, member 5): acts upstream of or within, IMP PMID:18230668

Further genes annotated to more specific terms (1):
- brinp3b

GO term: response to retinoic acid
Any process that results in a change in state or activity of a cell or an organism (in terms of movement, secretion, enzyme production, gene expression, etc.) as a result of a retinoic acid stimulus.
Identifier: GO:0032526
Synonyms: response to vitamin A acid
Parent terms: is a response to lipid; is a response to oxygen-containing compound
Child terms with annotated genes: cellular response to retinoic acid (1)
